MP_INCREASED_VASODILATION
Mus musculus, MSigDB 2026.2.Mm, Mammalian Phenotype Ontology

greater than the expected or normal widening of the lumen of the blood vessels

Exact source: MP:0005590

Members (22):
Abcc9, Acvrl1, Agxt2, Bcar1, Cav1, Ccl2, Chrd, Crk, Esr2, Gpsm1, Kcnj8, Mrgprd, Nos3, Or51e1, Plod3, Pomt1, Psen1, Ptgdr, Ptger3, Robo4, Shc1, Smtnl1
